GO term: positive chemotaxis
Species: Drosophila melanogaster
Database: Gene Ontology annotations
Description: The directed movement of a motile cell or organism towards a higher concentration of a chemical.
Identifier: GO:0050918
Synonyms: chemoattraction
Parent terms: is a chemotaxis
Child terms with annotated genes: synaptic target attraction (5); germ cell attraction (2)
Aspect: biological process
Evidence codes: IEA electronic annotation

Genes annotated directly (2):
- bnl (branchless): involved in, IEA
- Pvf2 (PDGF- and VEGF-related factor 2): involved in, IEA

Further genes annotated to more specific terms (7):
Sema2b, Ten-a, Hmgcr, Con, NetB, Ten-m, hh
